Organism: Rattus norvegicus
Source: Reactome, Enrichment Map gene sets
Note: members projected from human orthologs

Genes (11):
- Crk (CRK proto-oncogene, adaptor protein)
- Crkl (CRK like proto-oncogene, adaptor protein)
- Dock7 (dedicator of cytokinesis 7)
- Gab1 (GRB2-associated binding protein 1)
- Grb2 (growth factor receptor bound protein 2)
- Hgf (hepatocyte growth factor)
- Met (MET proto-oncogene, receptor tyrosine kinase)
- Rac1 (Rac family small GTPase 1)
- Rap1a (RAP1A, member of RAS oncogene family)
- Rap1b (RAP1B, member of RAS oncogene family)
- Rapgef1 (Rap guanine nucleotide exchange factor 1)

Pathway: MET activates RAP1 and RAC1
Identifier: R-RNO-8875555.1
